Organism: Macaca mulatta
Source: Gene Ontology annotations
Aspect: molecular function
Evidence codes: IBA biological aspect of ancestor; IEA electronic annotation

Genes annotated directly (2):
- BCL10 (BCL10 immune signaling adaptor): contributes to, IBA; IEA
- MALT1 (MALT1 paracaspase): contributes to, IEA

Genes annotated directly: enables, IEA (8):
TREM2 LAMTOR3 TGFBR2 RANBP2 ATG13 ITSN1 PIK3R1 TAB1

Further genes annotated to more specific terms (129):
TCL1A, TCL1B, ALKAL2, MAP3K12, CALM1, CAB39L, GREM1, CCND2, RPLP1, GPRC5B, GPRC5A, NRG1, ERCC6, EGF, EGFR, LOC700258, ERBB3, INSR, LOC704495, SAMD15, RHEB, F6SLK3, WNT11, ANGPT4, CCND1,
TOPBP1, STAP1, CCNT2, ABL1, LOC114674380, AXIN1, PIK3CA, IGF2, RICTOR, TGFB1, HTR2A, AJUBA, MAP3K20, MTCP1, RGCC, PRKAG2, MAP2K1, CIMAP3, CCNYL1, ALS2, SPRY2, FAM20A, DBF4, MOB3A, EREG,
CALM2, CCND3, MAP3K13, GPRC5D, LOC114674388, DGKQ, PDE8A, DDX3X, SPDYA, RHEBL1, FERMT2, NEK9, A0A1D5QE29, ALKAL1, ETAA1, CCNK, ALK, DAB2IP, LTF, PARP16, MOB3B, GCN1, F7HNN5, RAD50, NCKAP1L,
LOC715684, LTK, TPX2, CDK5R1, PKM, AREG, ADIPOQ, CDK5R2, CAB39, MNAT1, AFAP1L2, A0A5F8A6W3, DAZAP2, MOB3C, STK11, SAV1, CKS2, LOC114672614, VEGFA, CNOT12, IQGAP1, CD40LG, MAPRE3, CCDC88A, PARP8,
PAK2, TOM1L1, HBEGF, EPO, LOC713991, RPTOR, MT3, SLC27A1, MLST8, MOB2, DBF4B, BTC, CALM3, CCNT1, WNK1, PRKCD, GRM5, CCL5, NBN, DELE1, MAP2K2, TIGAR, STRADB, AGRN, STRADA,
GPRC5C, CCNB1, CKS1B, MOB1A

GO term: kinase activator activity
Binds to and increases the activity of a kinase, an enzyme which catalyzes of the transfer of a phosphate group, usually from ATP, to a substrate molecule.
Identifier: GO:0019209
Parent terms: is a enzyme activator activity; is a kinase regulator activity
Child terms with annotated genes: protein kinase activator activity (130)
